# regulation of RNA metabolic process

Organism: Homo sapiens
Source: Gene Ontology annotations
Aspect: biological process
Further genes annotated only to more specific terms: 3617
Evidence codes: IDA direct assay; IEA electronic annotation; IMP mutant phenotype; NAS non-traceable author statement

Any process that modulates the frequency, rate or extent of the chemical reactions and pathways involving RNA.

Genes annotated directly (6):
- RASA1 (RAS p21 protein activator 1): involved in, NAS PMID:9113414
- SART3 (spliceosome associated factor 3, U4/U6 recycling protein): involved in, IDA PMID:32839293
- USP15 (ubiquitin specific peptidase 15): involved in, IDA PMID:32839293
- ZBTB48 (zinc finger and BTB domain containing 48): involved in, IMP PMID:39300486
- TUT1 (terminal uridylyl transferase 1, U6 snRNA-specific): involved in, IDA PMID:32839293
- NOVA2 (NOVA alternative splicing regulator 2): involved in, IMP PMID:32197073

Genes annotated directly: involved in, IEA (4):
- NUCLEOLIN (nucleolin multifunctional protein)
- RBM23 (RNA binding motif protein 23)
- RBM39 (RNA binding motif protein 39)
- RNASEL (ribonuclease L)

Identifier: GO:0051252
Synonyms: regulation of RNA metabolism
Parent terms: is a regulation of nucleobase-containing compound metabolic process; is a regulation of macromolecule metabolic process
Regulates: regulates RNA metabolic process
Child terms with annotated genes: regulation of mitochondrial RNA catabolic process (5); regulation of RNA stability (303); negative regulation of RNA metabolic process (1445); positive regulation of RNA metabolic process (1845); regulation of ribonuclease activity (4); regulation of rRNA catabolic process (1); regulation of mRNA metabolic process (436); regulation of tRNA metabolic process (6); regulation of rRNA processing (18); regulation of miRNA metabolic process (94); regulation of RNA biosynthetic process (3228)
